Organism: Rattus norvegicus
Source: Rat Genome Database disease ontology annotations
Evidence codes: ISO sequence orthology; ISS sequence or structural similarity

Genes annotated directly (1):
- Adam9 (ADAM metallopeptidase domain 9): ISO from OMIM; ISO from ClinVar PMID:17576681; ISS from MouseDO

Disease: cone-rod dystrophy 9
A cone-rod dystrophy that has material basis in homozygous or compound heterozygous mutation in the ADAM9 gene on chromosome 8p11.
Identifier: DOID:0111020
Synonyms: ADAM9-related condition; CORD9
Parent terms: is a cone-rod dystrophy
